group II metabotropic glutamate receptor activity
Drosophila melanogaster, Gene Ontology annotations

A G protein-coupled receptor that is activated by trans-1-aminocyclopentane-1,3-dicarboxylic acid (t-ACPD) and inhibits adenylate cyclase activity.

Identifier: GO:0001641
Parent terms: is a adenylate cyclase inhibiting G protein-coupled glutamate receptor activity
Aspect: molecular function
Evidence codes: IBA biological aspect of ancestor; IDA direct assay

Genes annotated directly (1):
- mGluR (metabotropic Glutamate Receptor): enables, IDA PMID:10821630; IBA
